baby
Homo sapiens, Harmonizome dataset GeneRIF Biological Term Annotations

Set type: biological term
Association: gene-biological term associations from literature-supported statements describing functions of genes
Measurement: association by literature curation

Genes (19):
ABCC1, AR, CRP, CYP4F22, G6PD, GFM1, GSTM1, GSTT1, IKBKG, KRAS, LDLR, LHCGR, LORICRIN, MICA, MTHFR, MTM1, SCARB1, TGM1, TUFM
